Organism: Xenopus laevis
Source: Xenbase phenotype annotations

Genes whose perturbation gives this phenotype (16):
- fermt2.L (FERM domain containing kindlin 2 L homeolog): morpholino injection PMID:33999995
- chd1.L (chromodomain helicase DNA binding protein 1 L homeolog): morpholino injection PMID:32918369
- fermt2.S (FERM domain containing kindlin 2 S homeolog): morpholino injection PMID:33999995
- nelfa.L (negative elongation factor complex member A L homeolog): morpholino injection PMID:31031646
- serpine2.L (serpin peptidase inhibitor, clade E (nexin, plasminogen activator inhibitor type 1), member 2 L homeolog): morpholino injection PMID:38634469
- sf3b4.S (splicing factor 3b subunit 4 S homeolog): morpholino injection PMID:26874011
- rmnd5a.S (required for meiotic nuclear division 5 homolog A S homeolog): morpholino injection PMID:35543155
- ihh.L (indian hedgehog L homeolog): morpholino injection PMID:22309705
- serpine2.S (serpin peptidase inhibitor, clade E (nexin, plasminogen activator inhibitor type 1), member 2 S homeolog): morpholino injection PMID:38634469
- htra1.L (htra serine peptidase 1 L homeolog): mRNA injection PMID:38634469
- htra1.S (htra serine peptidase 1 S homeolog): mRNA injection PMID:38634469
- ihh.S (indian hedgehog S homeolog): morpholino injection PMID:22309705
- tacc3.L (transforming acidic coiled-coil containing protein 3 L homeolog): morpholino injection PMID:31031646
- rmnd5a.L (required for meiotic nuclear division 5 homolog A L homeolog): morpholino injection PMID:35543155
- sf3b4.L (splicing factor 3b subunit 4 L homeolog): morpholino injection PMID:26874011
- chd1.S (chromodomain helicase DNA binding protein 1 S homeolog): morpholino injection PMID:32918369

Phenotype: decreased size of the ceratohyal
An abnormal reduction in the size of the ceratohyal.
Identifier: XPO:0103331
Synonyms: abnormally small ceratohyal
